Organism: Bos taurus
Source: Gene Ontology annotations
Aspect: biological process
Evidence codes: ISS sequence or structural similarity

Genes annotated directly (3):
- DMRT1 (doublesex and mab-3 related transcription factor 1): involved in, ISS
- TCF21 (transcription factor 21): involved in, ISS
- SCX (scleraxis bHLH transcription factor): involved in, ISS

Further genes annotated to more specific terms (1):
RAB13

GO term: Sertoli cell differentiation
The process in which a relatively unspecialized cell acquires specialized structural and/or functional features of a Sertoli cell. A Sertoli cell is a supporting cell projecting inward from the basement membrane of seminiferous tubules.
Identifier: GO:0060008
Parent terms: is a developmental process involved in reproduction; is a epithelial cell differentiation; part of male gonad development
Child terms with annotated genes: Sertoli cell development (1)
